Golgi Inheritance (GO:0048313)
Homo sapiens, Enrichr library GO Biological Process 2026

Set type: genes annotated to a Gene Ontology biological process
Resource: http://www.geneontology.org/

Genes (12):
VRK1, YWHAZ, PDCD10, PLK3, VPS13B, STK25, GOLGA2, PLK1, GBF1, VCPIP1, CDK1, STX5
